# larval tracheal system

Organism: Drosophila melanogaster
Source: Alliance of Genome Resources curated wild-type expression
Further genes annotated only to more specific terms: 524

Tracheal system of the late embryo or larva. The three larval instars retain the same basic pattern of the tracheal system, but with increasing complexity of branch trachea. It is composed of ten tracheal metameres.

Genes expressed here (65):
- 18w (18 wheeler): (embryonic stage 14, in situ reporter) PMID:28305845; (late extended germ band stage, in situ reporter) PMID:28305845; 11 more
- Adh (Alcohol dehydrogenase): (third instar larval stage, in situ reporter) PMID:11832249
- aft (adrift): (embryonic stage 14, in situ reporter) PMID:8625828; (embryonic stage 16, in situ reporter) PMID:8625828; 11 more
- amd (alpha methyl dopa-resistant): (embryonic stage 17, RNA in situ) PMID:7729591; (embryonic stage 16, RNA in situ) PMID:7729591
- aop (anterior open): (embryonic stage 13, immunohistochemistry) PMID:1505027
- apn (apnoia): (larval stage, immunohistochemistry) PMID:30645584; (larval stage, RNA in situ) PMID:30645584
- apt (apontic): (embryonic stage 15, immunohistochemistry) PMID:9384592; (embryonic stage 16, northern) PMID:9384592; 10 more
- Aven (Apoptosis and caspase activation inhibitor): (embryonic stage 16, RNA in situ) PMID:21368576
- bark (bark beetle): (embryonic stage 14, RNA in situ) PMID:25704509; (embryonic stage 16, immunohistochemistry) PMID:25704509; 8 more
- btl (breathless): (dorsal closure stage, RNA in situ) PMID:9374395; (embryonic stage 16, in situ reporter) PMID:28305845; 37 more
- ccb (central complex broad): (larval stage, in situ reporter) PMID:24605774
- Chc (Clathrin heavy chain): (embryonic stage 17, RNA in situ) PMID:19577664; (embryonic stage 12, RNA in situ) PMID:19577664; 14 more
- Cht2 (Chitinase 2): (third instar larval stage, immunohistochemistry) PMID:27832982; (embryonic stage 16, immunohistochemistry) PMID:27832982; 3 more
- crb (crumbs): (embryonic stage 15, immunohistochemistry) PMID:18177979
- Cyp18a1 (Cytochrome P450 18a1): (third instar larval stage, RNA in situ) PMID:19289821
- Cyp301a1 (Cytochrome P450 301a1): (larval stage, RNA in situ) PMID:22574182
- Delta (delta): (embryonic stage 15, RNA in situ) PMID:2128477; (embryonic stage, in situ reporter) PMID:9409832; 4 more
- emp (epithelial membrane protein): (embryonic stage 13, northern) PMID:7693949
- esg (escargot): (embryonic stage 13, in situ reporter) PMID:10495279; (embryonic stage 17, in situ reporter) PMID:10495279; 5 more
- exp (expansion): (embryonic stage 14, immunohistochemistry) PMID:25617778; (embryonic stage 12, immunohistochemistry) PMID:25617778; 5 more
- Fhos (Formin homology 2 domain containing): (embryonic stage 13, in situ reporter) PMID:24553290; (embryonic stage 13, RNA in situ) PMID:24553290; 6 more
- garz (gartenzwerg): (embryonic stage 16, RNA in situ) PMID:22302994; (embryonic stage 14, RNA in situ) PMID:22302994; 8 more
- GlcAT-P (Glucuronyltransferase P): (third instar larval stage, in situ reporter) PMID:22132223
- glob1 (globin 1): (embryonic stage 15, immunohistochemistry) PMID:26426154; (embryonic stage 16, immunohistochemistry) PMID:26426154; 3 more
- Hsp60C (Heat shock protein 60C): (embryonic stage 17(iv), RNA in situ) PMID:16385159; (third instar larval stage, RNA in situ) PMID:16385159; 10 more
- Ide (Insulin degrading metalloproteinase): (third instar larval stage, in situ reporter) PMID:24430872
- Idgf1 (Imaginal disc growth factor 1): (embryonic stage, RNA in situ) PMID:9847235
- Idgf2 (Imaginal disc growth factor 2): (embryonic stage, RNA in situ) PMID:9847235
- Idgf3 (Imaginal disc growth factor 3): (embryonic stage, RNA in situ) PMID:9847235
- Idgf4 (Imaginal disc growth factor 4): (embryonic stage, transcript expression) PMID:9847235
- js (jiangshi): (third instar larval stage, in situ reporter) PMID:35595239
- l(2)00297 (lethal (2) 00297): (embryonic stage, in situ reporter)
- l(2)04884 (lethal (2) 04884): (embryonic stage, in situ reporter)
- l(2)A1-2-12 (lethal (2) A1-2-12): (embryonic stage 11, in situ reporter)
- loco (locomotion defects): (embryonic stage 16, RNA in situ) PMID:10079238
- mas (masquerade): (embryonic stage 14, immunohistochemistry) PMID:7851790; (embryonic stage 15, immunohistochemistry) PMID:7851790; 6 more
- mmy (mummy): (embryonic stage 14, RNA in situ) PMID:16793242
- ND-ACP (NADH dehydrogenase (ubiquinone) acyl carrier protein): (embryonic stage 17, northern) PMID:10394906; (embryonic stage 15, northern) PMID:10394906; 2 more
- Ndg (Nidogen): (embryonic stage 14, immunohistochemistry) PMID:30567930
- NetA (Netrin-A): (embryonic stage 17, immunohistochemistry) PMID:8780646; (embryonic stage 16, immunohistochemistry) PMID:8780646; 5 more
- Npc2b (Niemann-Pick type C-2b): (embryonic stage 15, RNA in situ) PMID:17804599; (embryonic stage 16, RNA in situ) PMID:17804599; 3 more
- obst-A (obstructor-A): (embryonic stage 15, immunohistochemistry); (embryonic stage 14, immunohistochemistry); 6 more
- Osi18 (Osiris 18): (embryonic stage 13, RNA in situ) PMID:29309404; (embryonic stage 16, RNA in situ) PMID:29309404; 2 more
- Osi19 (Osiris 19): (embryonic stage 16, RNA in situ) PMID:29309404; (embryonic stage 14, RNA in situ) PMID:29309404; 2 more
- peb (pebbled): (embryonic stage 15, immunohistochemistry) PMID:9187140; (embryonic stage 12, immunohistochemistry) PMID:9187140; 6 more
- pnt (pointed): (embryonic stage 17, RNA in situ) PMID:8223245; (embryonic stage 14, in situ reporter) PMID:8625828; 13 more
- ppk11 (pickpocket 11): (second instar larval stage, in situ reporter) PMID:12848938
- Rab9 (Rab9): (embryonic stage 16, RNA in situ) PMID:23322046
- rl (rolled): (embryonic stage, immunohistochemistry) PMID:9809073
- salm (spalt major): (embryonic stage 16, in situ reporter) PMID:8625828; (embryonic stage 17, immunohistochemistry) PMID:7905822; 10 more
- Sdc (Syndecan): (embryonic stage, RNA in situ) PMID:16254604
- Shark (SH2 ankyrin repeat kinase): (embryonic stage, immunohistochemistry) PMID:7892198
- shg (shotgun): (embryonic stage 15, RNA in situ) PMID:8598295; (embryonic stage 17, RNA in situ) PMID:8598295; 7 more
- Spn88Ea (Serpin 88Ea): (embryonic stage 17, immunohistochemistry) PMID:18956323; (embryonic stage 16, immunohistochemistry) PMID:18956323
- stumps (stumps): (embryonic stage 17, RNA in situ) PMID:8816799; (embryonic stage, RNA in situ) PMID:9809073; 7 more
- sty (sprouty): (dorsal closure stage, northern) PMID:9458049; (dorsal closure stage, in situ reporter) PMID:8625828; 12 more
- Sur (Sulfonylurea receptor): (embryonic stage 17, RNA in situ) PMID:10506204; (embryonic stage 16, RNA in situ) PMID:10506204; 1 more
- tgo (tango): (dorsal closure stage, immunohistochemistry) PMID:9409674; (embryonic stage 11, immunohistochemistry) PMID:9409674; 7 more
- trh (trachealess): (embryonic stage 16, in situ reporter) PMID:8625828; (embryonic stage 16, in situ reporter) PMID:1651183; 24 more
- tsl (torso-like): (embryonic stage 13, immunohistochemistry) PMID:8107870
- uif (uninflatable): (larval stage, immunohistochemistry) PMID:19818339; (larval stage, RNA in situ) PMID:19818339; 2 more
- veli (veli): (embryonic stage 15, immunohistochemistry) PMID:18177979
- vri (vrille): (embryonic stage 16, RNA in situ) PMID:9258679
- wat (waterproof): (embryonic stage 15, RNA in situ) PMID:24183938; (embryonic stage 13, RNA in situ) PMID:24183938; 3 more
- yrt (yurt): (embryonic stage 14, immunohistochemistry) PMID:20022244

Identifier: FBbt:00000185
Synonyms: embryonic/larval tracheal system
Parent terms: is a tracheal system; part of larva
Child terms with annotated genes: embryonic/larval tracheal section (339); embryonic/larval spiracle (298); larval tracheocyte (7); tracheal precursor cell (1); imaginal tracheal precursor (7); embryonic/larval peritracheal cell (5)
